Gene set: exonuclease activity (GO:0004527)
Species: Caenorhabditis elegans
Database: WormEnrichr library GO Molecular Function GeneRIF
Set type: genes linked to the term through PubMed papers that mention both

Genes (16):
crn-5 mut-7 fbf-1 dcs-1 apn-1 gld-2 ccf-1 eri-1 gld-1 exo-3 rde-2 mrt-1 xrn-2 bpnt-1 wrn-1 paxt-1
